YWHAG (Homo sapiens): relations recorded in curated interaction databases (part 3 of 3)

YWHAG interacts with R3HDM1 (IntAct/BioGRID) [PMID 28514442, 33961781, 35271311, 36931259]; R3HDM2 (IntAct/BioGRID) [PMID 28514442, 33961781, 35271311]; RAB11A (IntAct/BioGRID) [PMID 21988832, 29568061]; RAB11B (BioGRID) [PMID 35271311]; RAB11FIP1 (IntAct/BioGRID) [PMID 28514442, 33961781, 35271311, 36931259]; RAB11FIP2 (IntAct/BioGRID) [PMID 15324660, 17353931, 28514442, 33961781, 35271311, 36931259]; RAB11FIP5 (IntAct/BioGRID/HPRD) [PMID 15324660, 36931259]; RABEP1 (IntAct/BioGRID/HPRD) [PMID 15324660, 17353931, 28514442, 33961781, 35271311, 36931259]; RABGAP1L (IntAct/BioGRID) [PMID 36931259]; RABGEF1 (IntAct/BioGRID) [PMID 15324660, 17353931, 28514442, 33961781, 36931259]; RABL6 (IntAct) [PMID 32814053]; RAC1 (BioGRID) [PMID 31871319]; RAC2 (BioGRID) [PMID 31871319]; RAC3 (BioGRID) [PMID 31871319]; RACGAP1 (IntAct/BioGRID/HPRD) [PMID 15324660, 17353931, 26496610, 28514442, 33961781, 35271311 and 1 more]; RADIL (IntAct/BioGRID) [PMID 28514442, 33961781, 35271311]; RAF1 (IntAct/BioGRID/HPRD) [PMID 8702721, 10433554, 10620507, 11697890, 16041367, 16093354 and 10 more]; RAI14 (IntAct/BioGRID/HPRD) [PMID 15324660, 17353931, 28514442, 33961781, 35271311, 36931259]; RALGAPA1 (IntAct/BioGRID) [PMID 36931259]; RALGAPB (IntAct/BioGRID) [PMID 36931259]; RALGPS2 (IntAct/BioGRID/HPRD) [PMID 15324660, 17353931, 28514442, 33961781, 35271311, 36931259]; RAN (IntAct) [PMID 29748336]; RANBP3 (IntAct/BioGRID) [PMID 36931259]; RAP1GAP (IntAct/BioGRID) [PMID 36931259]; RAPGEF2 (IntAct/BioGRID) [PMID 35271311, 36931259].
YWHAG interacts with RAPGEF6 (IntAct/BioGRID/HPRD) [PMID 15324660, 35271311, 36931259]; RAPH1 (IntAct/BioGRID) [PMID 36931259]; RASAL2 (IntAct/BioGRID/HPRD) [PMID 15324660, 17353931, 28514442, 33961781, 35271311, 36931259]; RASSF2 (IntAct/BioGRID) [PMID 24255178, 24366813, 28514442, 36931259]; RASSF7 (IntAct/BioGRID) [PMID 36931259]; RASSF8 (IntAct/BioGRID/HPRD) [PMID 15324660, 17353931, 28514442, 33961781, 36931259]; RB1CC1 (BioGRID) [PMID 35271311]; RBM14 (IntAct/BioGRID) [PMID 36931259]; RBM15 (IntAct/BioGRID) [PMID 36931259]; RBM15B (IntAct/BioGRID) [PMID 28514442, 33961781]; RBM7 (IntAct/BioGRID) [PMID 26496610, 36931259]; RC3H1 (BioGRID) [PMID 30209976]; RC3H2 (BioGRID) [PMID 30209976]; RCC1L (IntAct) [PMID 32814053]; RECQL4 (BioGRID) [PMID 29229926]; REEP1 (IntAct/BioGRID) [PMID 28514442, 33961781]; REEP2 (BioGRID) [PMID 35271311]; REEP3 (IntAct/BioGRID) [PMID 28514442, 33961781, 35271311, 36931259]; REEP4 (IntAct/BioGRID) [PMID 28514442, 33961781, 35271311, 36931259]; RET (BioGRID) [PMID 36931259]; RFX7 (IntAct/BioGRID) [PMID 28514442, 33961781, 36931259]; RGL2 (IntAct/BioGRID) [PMID 36931259]; RGS12 (IntAct/BioGRID/HPRD) [PMID 15324660, 28514442, 33961781, 36931259]; RHOA (BioGRID) [PMID 31871319]; RHOB (BioGRID) [PMID 31871319].
YWHAG interacts with RHOBTB1 (IntAct) [PMID 32814053]; RHOC (BioGRID) [PMID 31871319]; RHOJ (BioGRID) [PMID 31871319]; RHPN2 (IntAct/BioGRID) [PMID 28514442, 33961781]; RICTOR (IntAct/BioGRID) [PMID 28514442, 33961781, 35271311, 36931259]; RIMKLA (IntAct/BioGRID) [PMID 36931259]; RIMS3 (IntAct/BioGRID) [PMID 28514442, 32814053, 33961781]; RIN1 (IntAct/BioGRID) [PMID 28514442, 31980649, 33961781]; RIPK2 (IntAct/BioGRID) [PMID 34152391, 36931259]; RIPK4 (IntAct/BioGRID) [PMID 28514442, 33961781]; RIPOR2 (IntAct/BioGRID) [PMID 20936779]; RMDN3 (IntAct/BioGRID/HPRD) [PMID 15324660, 17353931, 18771726, 20936779, 32877691]; RMND1 (IntAct) [PMID 32814053]; RND3 (IntAct) [PMID 23622247]; RNF114 (IntAct) [PMID 32814053]; RNF115 (BioGRID) [PMID 35343654]; RNF150 (IntAct) [PMID 32814053]; RNF31 (BioGRID) [PMID 27545878]; RNH1 (BioGRID) [PMID 35831314]; RNPS1 (IntAct/BioGRID/HPRD) [PMID 15324660, 17353931]; ROR2 (IntAct/BioGRID) [PMID 36931259]; RPAP3 (BioGRID) [PMID 35831314]; RPL11 (IntAct) [PMID 32814053]; RPL12 (IntAct) [PMID 26184334]; RPL22 (IntAct) [PMID 26184334].
YWHAG interacts with RPL23 (DIP) [PMID 26455799]; RPL26 (IntAct/BioGRID) [PMID 36931259]; RPL3 (IntAct) [PMID 17353931]; RPL35A (IntAct) [PMID 32814053]; RPLP2 (IntAct/BioGRID) [PMID 36931259]; RPS13 (IntAct) [PMID 26184334]; RPS18 (IntAct) [PMID 26184334]; RPS2 (HPRD) [PMID 15324660]; RPS27 (BioGRID) [PMID 36931259]; RPS27A (DIP/HPRD) [PMID 15324660, 26455799]; RPS6KA1 (BioGRID) [PMID 36736316]; RPS6KA3 (BioGRID) [PMID 36736316]; RPS6KA4 (BioGRID) [PMID 36736316]; RPS7 (IntAct/BioGRID) [PMID 36931259]; RPTOR (IntAct/BioGRID) [PMID 36931259]; RRAS2 (BioGRID) [PMID 35271311]; RRM1 (HPRD) [PMID 15324660]; RRM2 (IntAct/BioGRID) [PMID 36931259]; RSRC1 (IntAct/BioGRID) [PMID 17353931, 36931259]; RTCB (IntAct/BioGRID) [PMID 36931259]; RTKN (IntAct/BioGRID) [PMID 36931259]; RTN3 (BioGRID) [PMID 35271311]; RUBCN (IntAct/BioGRID) [PMID 28514442, 33961781]; RUSC2 (IntAct/BioGRID) [PMID 36931259]; RUVBL2 (BioGRID) [PMID 35831314].
YWHAG interacts with SAMD11 (IntAct/BioGRID) [PMID 36931259]; SAMD4A (IntAct/BioGRID) [PMID 15324660, 17353931, 28514442, 30833792, 33961781, 36931259]; SAMD4B (IntAct/BioGRID) [PMID 15324660, 17353931, 28514442, 29395067, 33961781, 35271311 and 1 more]; SAMSN1 (BioGRID) [PMID 20478393]; SAP18 (IntAct) [PMID 17353931]; SASH1 (IntAct/BioGRID) [PMID 28514442, 33961781, 36931259]; SBF1 (IntAct/BioGRID) [PMID 36931259]; SCAF11 (BioGRID) [PMID 35271311]; SCRIB (IntAct/BioGRID) [PMID 36931259]; SDHA (IntAct/BioGRID) [PMID 29128334]; SDHC (IntAct) [PMID 32814053]; SEC16A (IntAct/BioGRID) [PMID 36931259]; SEC23B (IntAct/BioGRID) [PMID 36931259]; SEC24A (IntAct/BioGRID) [PMID 36931259]; SEC24B (IntAct/BioGRID) [PMID 36931259]; SEPTIN6 (IntAct) [PMID 32814053]; SERPINH1 (IntAct/BioGRID) [PMID 36931259]; SET (IntAct) [PMID 32814053]; SF3B1 (IntAct) [PMID 17353931]; SF3B3 (IntAct/BioGRID/HPRD) [PMID 15324660, 17353931]; SFN (IntAct/BioGRID/HPRD) [PMID 15324660, 15778465, 26186194, 28514442, 33961781, 35831314]; SH2D3A (IntAct/BioGRID) [PMID 28514442, 33961781]; SH2D3C (IntAct/BioGRID) [PMID 31980649]; SH3BP4 (IntAct/BioGRID/HPRD) [PMID 15324660, 17353931, 20936779, 28514442, 33761321, 33961781 and 2 more]; SH3BP5L (IntAct/BioGRID/HPRD) [PMID 15324660, 17353931, 28514442, 33961781, 36931259].
YWHAG interacts with SH3D19 (IntAct/BioGRID) [PMID 36931259]; SH3GL1 (IntAct/BioGRID) [PMID 36931259]; SH3PXD2A (IntAct/BioGRID) [PMID 28514442, 33961781, 35271311, 36931259]; SH3RF1 (IntAct/BioGRID) [PMID 28514442, 33961781, 36931259]; SH3RF3 (IntAct/BioGRID) [PMID 28514442, 33961781, 36931259]; SHB (IntAct/BioGRID) [PMID 28514442, 33961781]; SHC1 (IntAct/BioGRID) [PMID 31980649]; SHCBP1 (IntAct/BioGRID) [PMID 15324660, 17353931, 28514442, 33961781, 35271311]; SHKBP1 (IntAct/BioGRID/HPRD) [PMID 15324660, 28514442, 33961781, 35271311, 36931259]; SHROOM1 (IntAct/BioGRID) [PMID 28514442, 33961781]; SHROOM2 (IntAct/BioGRID/HPRD) [PMID 15324660, 28514442, 33961781]; SHROOM3 (IntAct/BioGRID) [PMID 28514442, 33961781, 35271311, 36931259]; SHTN1 (IntAct/BioGRID) [PMID 17353931, 36931259]; SIK1 (IntAct/BioGRID) [PMID 32707033]; SIK2 (IntAct/BioGRID) [PMID 36931259]; SIK3 (IntAct/BioGRID) [PMID 36931259]; SIMC1 (IntAct/BioGRID) [PMID 20936779]; SIPA1 (IntAct/BioGRID) [PMID 28514442, 33961781]; SIPA1L1 (IntAct/BioGRID) [PMID 28514442, 33961781, 35271311, 36931259]; SIPA1L2 (IntAct/BioGRID) [PMID 28514442, 33961781, 35271311, 36931259]; SIPA1L3 (IntAct/BioGRID) [PMID 28514442, 33961781, 36931259]; SKA3 (IntAct/BioGRID) [PMID 36931259]; SKP1 (BioGRID) [PMID 26344197, 35271311]; SLAIN1 (IntAct/BioGRID) [PMID 28514442, 33961781]; SLAIN2 (IntAct/BioGRID) [PMID 28514442, 33961781, 36931259].
YWHAG interacts with SLC16A11 (IntAct) [PMID 28666119]; SLC25A3 (HPRD) [PMID 15324660]; SLC38A2 (IntAct/BioGRID) [PMID 36931259]; SLC4A7 (IntAct/BioGRID) [PMID 28514442, 33961781, 35271311, 36931259]; SLFN11 (BioGRID) [PMID 33863777]; SLK (BioGRID) [PMID 35831314]; SMAP2 (IntAct/BioGRID) [PMID 36931259]; SMARCD1 (IntAct/BioGRID) [PMID 21988832]; SMS (BioGRID) [PMID 35831314]; SMTNL2 (IntAct/BioGRID) [PMID 28514442, 33961781]; SNAP23P1 (BioGRID) [PMID 15324660]; SNCA (IntAct/BioGRID) [PMID 18614564]; SNIP1 (BioGRID) [PMID 35271311]; SNRNP200 (IntAct/BioGRID/HPRD) [PMID 15324660, 17353931]; SNW1 (IntAct) [PMID 32814053]; SNX10 (IntAct) [PMID 32814053]; SNX2 (IntAct/BioGRID) [PMID 36931259]; SNX24 (IntAct/BioGRID) [PMID 28514442]; SNX27 (BioGRID) [PMID 34315543]; SNX3 (IntAct/BioGRID) [PMID 36931259]; SNX33 (IntAct/BioGRID) [PMID 32814053, 33961781]; SOCS6 (BioGRID) [PMID 28883622]; SOD1 (IntAct/BioGRID) [PMID 29128334]; SON (IntAct/BioGRID/HPRD) [PMID 15324660, 17353931]; SORBS1 (IntAct/BioGRID) [PMID 28514442, 33961781, 36931259].
YWHAG interacts with SORBS2 (IntAct/BioGRID) [PMID 36931259]; SOX10 (IntAct) [PMID 32814053]; SOX2 (BioGRID) [PMID 34732716]; SPARC (BioGRID) [PMID 31536960]; SPAST (IntAct/BioGRID) [PMID 36931259]; SPATA13 (IntAct/BioGRID) [PMID 28514442, 33961781]; SPATA18 (IntAct/BioGRID) [PMID 35271311, 36931259]; SPECC1 (IntAct/BioGRID) [PMID 36931259]; SPECC1L (IntAct/BioGRID) [PMID 28514442, 33961781]; SPEG (IntAct/BioGRID) [PMID 28514442, 33961781]; SPG11 (IntAct) [PMID 36096339]; SPICE1 (IntAct/BioGRID) [PMID 36931259]; SPIRE1 (IntAct/BioGRID) [PMID 28514442, 33961781]; SPIRE2 (IntAct/BioGRID) [PMID 28514442, 33961781, 36931259]; SPOP (BioGRID) [PMID 29160310]; SPRYD3 (IntAct/BioGRID) [PMID 28514442, 33961781]; SPTAN1 (IntAct/BioGRID) [PMID 36931259]; SPTBN1 (IntAct/BioGRID/HPRD) [PMID 15324660, 35831314, 36931259]; SQSTM1 (IntAct/BioGRID) [PMID 36931259]; SRC (HPRD) [PMID 8702721]; SRGAP1 (IntAct/BioGRID) [PMID 28514442, 33961781, 36931259]; SRGAP2 (IntAct/BioGRID/HPRD) [PMID 15324660, 17353931, 28514442, 33961781, 35271311, 36931259]; SRPK1 (IntAct/HPRD) [PMID 15324660, 17353931]; SRRM1 (IntAct/BioGRID/HPRD) [PMID 15324660, 17353931, 28514442, 36931259]; SRRM2 (IntAct/BioGRID/HPRD) [PMID 15324660, 17353931, 28514442, 33961781, 36931259].
YWHAG interacts with SRSF1 (IntAct/BioGRID) [PMID 17353931, 26184334, 28514442, 33961781]; SRSF10 (IntAct/BioGRID/HPRD) [PMID 15324660, 17353931, 28514442, 33961781, 36931259]; SRSF11 (IntAct/BioGRID) [PMID 17353931, 36931259]; SRSF12 (IntAct/BioGRID) [PMID 28514442, 33961781]; SRSF3 (IntAct/BioGRID/HPRD) [PMID 15324660, 17353931]; SRSF4 (IntAct) [PMID 17353931]; SRSF6 (IntAct) [PMID 17353931]; SRSF8 (IntAct/BioGRID) [PMID 28514442, 33961781]; SS18 (BioGRID) [PMID 16223726]; SSBP1 (BioGRID) [PMID 31536960]; SSH1 (IntAct/BioGRID) [PMID 27432908, 28514442, 28675297]; SSH2 (IntAct/BioGRID) [PMID 36931259]; SSX2 (BioGRID) [PMID 16223726]; SSX2B (BioGRID) [PMID 16223726]; SSX2IP (IntAct/BioGRID) [PMID 28514442, 33961781, 35271311, 36931259]; ST13 (BioGRID) [PMID 35831314]; ST6GALNAC2 (HPRD) [PMID 15324660]; STAM2 (IntAct/BioGRID) [PMID 36931259]; STARD9 (IntAct/BioGRID) [PMID 36931259]; STAT3 (IntAct/BioGRID) [PMID 36931259]; STIM1 (IntAct/BioGRID) [PMID 32814053, 35271311, 36931259]; STIM2 (IntAct/BioGRID) [PMID 35271311, 36931259]; STIP1 (BioGRID) [PMID 33239621]; STK11 (IntAct/BioGRID) [PMID 22575644, 28205554]; STK3 (IntAct/BioGRID) [PMID 36931259].
YWHAG interacts with STK4 (IntAct/BioGRID) [PMID 17353931, 36931259]; STOX2 (IntAct/BioGRID) [PMID 28514442, 33961781, 36931259]; STRN3 (IntAct) [PMID 32814053]; STXBP4 (IntAct/BioGRID) [PMID 36931259]; SUB1 (BioGRID) [PMID 35831314]; SUCO (IntAct/BioGRID) [PMID 28514442, 33961781]; SUMO2 (BioGRID) [PMID 24981860]; SUPT4H1 (IntAct/BioGRID) [PMID 36931259]; SVIL (IntAct/BioGRID/HPRD) [PMID 15324660, 36931259]; SYDE1 (IntAct/BioGRID) [PMID 36931259]; SYDE2 (IntAct/BioGRID) [PMID 28514442, 33961781, 35271311, 36931259]; SYN2 (BioGRID) [PMID 35271311]; SYNE1 (BioGRID) [PMID 36931259]; SYNE2 (IntAct/BioGRID) [PMID 36931259]; SYNGAP1 (IntAct/BioGRID) [PMID 28514442, 33961781]; SYNGR3 (IntAct) [PMID 32814053]; SYNJ1 (IntAct/BioGRID) [PMID 36931259]; SYNJ2 (IntAct/BioGRID) [PMID 28514442, 33961781, 35271311, 36931259]; SYNPO (IntAct/BioGRID) [PMID 20936779]; SYNPO2 (IntAct/BioGRID) [PMID 20936779]; SYNRG (IntAct/BioGRID) [PMID 36931259]; TAB1 (IntAct/BioGRID/HPRD) [PMID 15324660, 36931259]; TAB2 (IntAct/BioGRID) [PMID 28514442, 33961781, 36931259]; TAB3 (IntAct/BioGRID) [PMID 36931259]; TAF15 (HPRD) [PMID 15324660].
YWHAG interacts with TANC1 (IntAct/BioGRID) [PMID 36931259]; TANC2 (IntAct/BioGRID) [PMID 28514442, 33961781, 36931259]; TAOK1 (IntAct/BioGRID) [PMID 28514442, 33961781]; TBC1D1 (IntAct/BioGRID/HPRD) [PMID 15324660, 28514442, 33961781, 35271311, 36931259]; TBC1D10B (IntAct/BioGRID) [PMID 36931259]; TBC1D22B (IntAct/BioGRID) [PMID 35271311, 36931259]; TBC1D4 (IntAct/BioGRID/HPRD) [PMID 15324660, 28514442, 33961781, 35271311, 36931259]; TBC1D5 (IntAct/BioGRID) [PMID 36931259]; TBC1D7 (BioGRID) [PMID 35271311]; TCERG1 (IntAct/BioGRID) [PMID 36931259]; TCF25 (BioGRID) [PMID 35271311]; TCF4 (IntAct) [PMID 32814053]; TERF1 (IntAct/BioGRID) [PMID 20936779, 21044950]; TESK1 (IntAct/BioGRID) [PMID 32707033]; TESK2 (IntAct/BioGRID) [PMID 28514442, 32707033, 33961781, 36931259]; TESPA1 (IntAct/BioGRID) [PMID 26186194, 28514442]; TET1 (IntAct/BioGRID) [PMID 36931259]; TET2 (IntAct/BioGRID) [PMID 23353889, 35271311, 36931259]; TFAP2B (IntAct) [PMID 32814053]; TFE3 (IntAct/BioGRID/HPRD) [PMID 15324660, 28514442, 33961781]; TFEB (IntAct/BioGRID) [PMID 28514442, 33961781]; TGM2 (BioGRID) [PMID 22863883, 35831314]; TGOLN2 (BioGRID) [PMID 35696571]; TH (IntAct) [PMID 19801645]; THRAP3 (IntAct/BioGRID/HPRD) [PMID 15324660, 17353931].
YWHAG interacts with TIAM1 (IntAct/BioGRID/HPRD) [PMID 15324660, 17353931, 28514442, 33961781, 35271311, 36931259]; TICRR (BioGRID) [PMID 35271311]; TIMM50 (IntAct/BioGRID) [PMID 36931259]; TINF2 (IntAct/BioGRID) [PMID 21044950]; TJP1 (IntAct/BioGRID) [PMID 36931259]; TJP2 (IntAct/BioGRID/HPRD) [PMID 15324660, 17353931, 28514442, 33961781, 36931259]; TM9SF1 (HPRD) [PMID 15324660]; TMCC1 (IntAct/BioGRID) [PMID 36931259]; TMCC3 (IntAct/BioGRID) [PMID 36931259]; TMEM102 (IntAct/BioGRID/HPRD) [PMID 15324660, 17353931, 36931259]; TMEM176B (IntAct) [PMID 32814053]; TMEM54 (IntAct) [PMID 32814053]; TMT1A (IntAct) [PMID 32814053]; TNFAIP3 (IntAct/BioGRID/HPRD) [PMID 8702721, 20936779, 36931259]; TNFRSF10A (IntAct/BioGRID) [PMID 30833792]; TNFSF13B (IntAct/BioGRID) [PMID 30833792]; TNIP2 (BioGRID) [PMID 27609421]; TNK1 (IntAct/BioGRID) [PMID 25852190, 32707033]; TNK2 (BioGRID) [PMID 36736316]; TNPO3 (IntAct/BioGRID) [PMID 36931259]; TNS2 (IntAct/BioGRID) [PMID 27880917]; TNS3 (IntAct/BioGRID) [PMID 36931259]; TP53 (IntAct/HPRD) [PMID 15324660, 18812399, 19933256, 22653443]; TP53BP2 (IntAct/BioGRID/HPRD) [PMID 15324660, 28514442, 33961781, 35271311, 36931259]; TPD52L1 (IntAct/BioGRID) [PMID 36931259].
YWHAG interacts with TPM1 (IntAct/BioGRID) [PMID 36931259]; TPM3 (BioGRID) [PMID 35831314]; TPMT (IntAct) [PMID 32814053]; TRA2A (IntAct/BioGRID/HPRD) [PMID 15324660, 17353931, 28514442, 33961781]; TRA2B (IntAct/BioGRID/HPRD) [PMID 15324660, 17353931, 36931259]; TRAK1 (IntAct/BioGRID) [PMID 36931259]; TRAPPC10 (IntAct/BioGRID) [PMID 28514442, 33961781]; TRAPPC11 (BioGRID) [PMID 35271311]; TRAPPC14 (IntAct/BioGRID) [PMID 36931259]; TRAPPC2 (BioGRID) [PMID 35271311]; TRAPPC2B (BioGRID) [PMID 35271311]; TRAPPC9 (IntAct/BioGRID) [PMID 36931259]; TRIM21 (IntAct/BioGRID) [PMID 15324660]; TRIM25 (IntAct) [PMID 22810585]; TRIM32 (BioGRID) [PMID 23444366]; TRIM63 (IntAct) [PMID 31391242]; TRIM67 (BioGRID) [PMID 36215168]; TRIP11 (IntAct/BioGRID) [PMID 28514442, 33961781, 36931259]; TRIP12 (IntAct/BioGRID) [PMID 36931259]; TRMT6 (IntAct) [PMID 32814053]; TRPM7 (IntAct/BioGRID) [PMID 36931259]; TSC1 (BIND/IntAct/BioGRID/HPRD) [PMID 12176984, 15324660, 17353931, 28514442, 33961781, 35271311]; TSC2 (BIND/IntAct/BioGRID/HPRD) [PMID 12176984, 12438239, 28514442, 28561026, 33961781, 35271311 and 1 more]; TSC22D4 (IntAct/BioGRID) [PMID 36931259]; TSNAX (IntAct) [PMID 32814053].
YWHAG interacts with TTBK1 (IntAct/BioGRID) [PMID 30021884]; TTC28 (IntAct/BioGRID) [PMID 28514442, 33961781, 36931259]; TTK (IntAct/BioGRID) [PMID 36931259]; TTLL12 (IntAct/BioGRID) [PMID 36931259]; TTLL7 (IntAct/BioGRID) [PMID 28514442, 33961781]; TUBA1A (IntAct) [PMID 15324660]; TUBA3C (BioGRID) [PMID 15324660]; TUBA4A (HPRD) [PMID 15324660]; TUBB (IntAct/HPRD) [PMID 15324660]; TUBB4A (HPRD) [PMID 15324660]; TWF1 (IntAct/BioGRID) [PMID 36931259]; TXNDC5 (BioGRID) [PMID 22863883]; UACA (IntAct/BioGRID) [PMID 28514442, 33961781]; UAP1 (IntAct/BioGRID) [PMID 36931259]; UBA1 (BioGRID) [PMID 31536960]; UBA52 (DIP/HPRD) [PMID 15324660, 26455799]; UBAP2 (IntAct/BioGRID) [PMID 36931259]; UBB (DIP/HPRD) [PMID 15324660, 26455799]; UBC (IntAct/DIP/BioGRID/HPRD) [PMID 15324660, 26455799]; UBE2L6 (BioGRID) [PMID 27684187]; UBE2M (BioGRID) [PMID 28581483]; UBE2R2 (BioGRID) [PMID 22863883]; UBE2V1 (BioGRID) [PMID 22863883]; UBE3A (BioGRID) [PMID 28835500]; UBFD1 (BioGRID) [PMID 22863883].
YWHAG interacts with UCP2 (BIND/HPRD) [PMID 10785390]; UCP3 (BIND/HPRD) [PMID 10785390]; ULK1 (IntAct/BioGRID) [PMID 28514442, 33961781]; ULK3 (BioGRID) [PMID 36736316]; UNC119 (IntAct/DIP/BioGRID) [PMID 26455799, 36931259]; UNC119B (DIP) [PMID 26455799]; UNK (BioGRID) [PMID 25737280]; USP12 (IntAct/BioGRID) [PMID 28514442, 33961781]; USP21 (IntAct/BioGRID) [PMID 28514442, 33961781]; USP22 (IntAct/BioGRID) [PMID 28514442, 33961781, 36931259]; USP24 (BioGRID) [PMID 35831314]; USP31 (IntAct/BioGRID) [PMID 36931259]; USP37 (BioGRID/HPRD) [PMID 15324660, 26427597]; USP38 (IntAct) [PMID 32814053]; USP43 (IntAct/BioGRID) [PMID 28514442, 33961781, 36931259]; USP46 (BioGRID) [PMID 35271311]; USP53 (IntAct/BioGRID) [PMID 36931259]; USP54 (IntAct/BioGRID) [PMID 28514442, 33961781, 35271311, 36931259]; USP6NL (IntAct/BioGRID) [PMID 36931259]; USP8 (IntAct/BioGRID/HPRD) [PMID 15324660, 17353931, 28514442, 33961781, 36931259]; UTRN (IntAct/BioGRID) [PMID 36931259]; UVRAG (IntAct/BioGRID) [PMID 28514442, 33961781, 35271311, 36931259]; VAMP3 (IntAct) [PMID 32814053]; VANGL2 (IntAct) [PMID 17353931]; VAPA (BioGRID) [PMID 35271311].
YWHAG interacts with VAPB (BioGRID) [PMID 35271311]; VASH2 (IntAct/BioGRID) [PMID 28514442, 33961781]; VCAM1 (IntAct) [PMID 22623428]; VCL (BioGRID) [PMID 22863883]; VCP (BioGRID) [PMID 23383273, 35562734]; VIM (IntAct/BioGRID) [PMID 15324660, 36931259]; VIRMA (IntAct/BioGRID) [PMID 28514442, 29507755, 33961781, 36931259]; VNN2 (IntAct) [PMID 32814053]; VPS13D (IntAct/BioGRID) [PMID 28514442, 33961781, 36931259]; WASF1 (IntAct/BioGRID) [PMID 28514442, 33961781, 35271311]; WASF2 (BioGRID) [PMID 35271311]; WASL (BioGRID) [PMID 35831314]; WDR20 (IntAct/BioGRID) [PMID 28514442, 33961781]; WDR37 (IntAct/BioGRID) [PMID 28514442, 33961781]; WDR62 (IntAct/BioGRID) [PMID 26496610, 28514442, 33961781, 35271311, 36931259]; WEE1 (IntAct/BioGRID/HPRD) [PMID 15324660, 17353931, 28514442, 33961781, 36931259]; WNK1 (IntAct/BioGRID/HPRD) [PMID 15324660, 20936779, 28514442, 33961781, 35271311, 36931259]; WWC1 (IntAct/BioGRID) [PMID 24366813, 28514442, 33961781, 35271311]; WWC2 (IntAct/BioGRID) [PMID 28514442, 33961781, 35271311, 36931259]; WWOX (IntAct) [PMID 32814053]; WWTR1 (IntAct/BioGRID) [PMID 20936779, 28514442, 33961781, 36931259]; XIAP (IntAct/BioGRID) [PMID 36931259]; XPO1 (BioGRID) [PMID 26673895]; YAP1 (IntAct/BioGRID/HPRD) [PMID 15324660, 17353931, 24255178, 24366813, 25796446, 27684187 and 5 more]; YTHDF2 (IntAct/BioGRID) [PMID 36931259].
YWHAG interacts with YWHAB (IntAct/DIP/BioGRID/HPRD) [PMID 15324660, 17085597, 24255178, 24981860, 26344197, 26455799 and 5 more]; YWHAE (IntAct/DIP/BioGRID/HPRD) [PMID 12507503, 17085597, 17979178, 20936779, 21988832, 26184334 and 8 more]; YWHAH (IntAct/DIP/BioGRID/HPRD) [PMID 15324660, 17979178, 22863883, 26344197, 26455799, 26496610 and 5 more]; YWHAQ (IntAct/DIP/BioGRID/HPRD) [PMID 15324660, 17085597, 20618440, 22863883, 26455799, 28514442 and 4 more]; YWHAZ (IntAct/DIP/BioGRID) [PMID 16959763, 20618440, 22863883, 26344197, 26455799, 26496610 and 7 more]; ZBTB21 (IntAct/BioGRID) [PMID 15324660, 17353931, 28514442, 33961781, 35271311, 36931259]; ZBTB33 (BioGRID) [PMID 35851744]; ZC2HC1C (IntAct) [PMID 32814053]; ZC3H13 (IntAct/BioGRID) [PMID 28514442, 33961781]; ZC3H18 (IntAct) [PMID 17353931]; ZC3HAV1 (IntAct/BioGRID) [PMID 36931259]; ZC3HC1 (IntAct) [PMID 17353931]; ZFP36 (HPRD) [PMID 11886850]; ZFP36L1 (IntAct/BioGRID) [PMID 36931259]; ZFP36L2 (IntAct/BioGRID) [PMID 28514442, 29449217, 33961781, 35271311, 36931259]; ZFYVE21 (IntAct) [PMID 32814053]; ZKSCAN8 (IntAct) [PMID 32814053]; ZMYM3 (IntAct/BioGRID) [PMID 32814053, 35831314]; ZNF106 (IntAct/BioGRID) [PMID 36931259]; ZNF146 (IntAct/BioGRID) [PMID 36931259]; ZNF346 (IntAct) [PMID 32814053]; ZNF395 (BioGRID) [PMID 33961781, 35271311]; ZNF397 (IntAct/BioGRID) [PMID 28514442, 33961781]; ZNF444 (IntAct) [PMID 32814053]; ZNF629 (IntAct/BioGRID) [PMID 36931259].
YWHAG interacts with ZNF638 (IntAct/BioGRID) [PMID 17353931, 28514442, 33961781, 35271311]; ZNRF2 (IntAct/BioGRID) [PMID 36931259]; ZRANB1 (BioGRID) [PMID 35944360]; ZSCAN9 (IntAct) [PMID 32814053].
YWHAG is in a complex with CDC37 (CORUM) [PMID 14743216]; CXCR2 (CORUM) [PMID 21876773]; HSP90AA1 (CORUM) [PMID 14743216]; HSP90AB1 (CORUM) [PMID 14743216]; HSPA4 (CORUM) [PMID 14743216]; MAP2K5 (CORUM) [PMID 14743216]; MAP3K3 (CORUM) [PMID 14743216]; MARK2 (CORUM) [PMID 14743216]; PDRG1 (CORUM) [PMID 14743216]; PFDN2 (CORUM) [PMID 14743216]; TRAF7 (CORUM) [PMID 14743216]; YWHAB (CORUM) [PMID 14743216]; YWHAE (CORUM) [PMID 14743216]; YWHAH (CORUM) [PMID 14743216]; YWHAQ (CORUM) [PMID 14743216]; YWHAZ (CORUM) [PMID 14743216].